# Neural cells, Embryonic fibroblasts

Organism: Mus musculus
Source: singleCellBase
Tissue: Embryonic fibroblasts

Markers, PMID 30712874 (35):
Carmil3, Cdh4, Chga, Enc1, Frmd4b, Hs3st1, Kif21b, Lmo1, Lratd1, Lsamp, Meis2, Mllt3, Nos1, Osbpl6, Pcp4, Pdzrn3, Plcb1, Plekhf2, Pou3f1, Pou3f2, Ppp2r1b, Ppp2r2b, Rnd2, Robo2, Scrt2,
Sema3c, Slc17a6, Sorl1, Sstr2, Tbr1, Tenm4, Trim9, Tsc22d, Unc5d, Wnt7b

Markers, PMID 30712874 (22):
- Pax6 (paired box 6)
- Rbfox3 (RNA binding protein, fox-1 homolog (C. elegans) 3)
- Vtn (vitronectin)
- Cdh2 (cadherin 2)
- Pax3 (paired box 3)
- Sox1 (SRY (sex determining region Y)-box 1)
- Atoh1 (atonal bHLH transcription factor 1)
- Fabp7 (fatty acid binding protein 7, brain)
- Hes5 (hes family bHLH transcription factor 5)
- Ednrb (endothelin receptor type B)
- Zeb2 (zinc finger E-box binding homeobox 2)
- Msi2 (musashi RNA-binding protein 2)
- Sox2 (SRY (sex determining region Y)-box 2)
- Sox21 (SRY (sex determining region Y)-box 21)
- Tubb3 (tubulin, beta 3 class III)
- Msi1 (musashi RNA-binding protein 1)
- Sox9 (SRY (sex determining region Y)-box 9)
- Neurod1 (neurogenic differentiation 1)
- Map2 (microtubule-associated protein 2)
- Hoxb1 (homeobox B1)
- Msx1 (msh homeobox 1)
- Id2 (inhibitor of DNA binding 2)

Subtypes: Cortical neurons; Aeural cells
Papers: Optimal-Transport Analysis of Single-Cell Gene Expression Identifies Developmental Trajectories in Reprogramming
